# positive regulation of mesenchymal to epithelial transition involved in metanephros morphogenesis

Organism: Rattus norvegicus
Source: Gene Ontology annotations
Aspect: biological process
Evidence codes: IEA electronic annotation; ISO sequence orthology; ISS sequence or structural similarity

Any process that increases the rate, frequency or extent of the transition where a mesenchymal cell establishes apical/basolateral polarity, forms intercellular adhesive junctions, synthesizes basement membrane components and becomes an epithelial cell that will contribute to the shaping of the metanephros.

Genes annotated directly (4):
- Pax8 (paired box 8): involved in, ISS; IEA; ISO
- Gdnf (glial cell derived neurotrophic factor): involved in, ISO
- Pax2 (paired box 2): involved in, ISO
- Lif (LIF, interleukin 6 family cytokine): involved in, ISO

Identifier: GO:0072108
Parent terms: is a regulation of mesenchymal to epithelial transition involved in metanephros morphogenesis; is a positive regulation of epithelial cell differentiation; is a positive regulation of morphogenesis of an epithelium
Regulates: positively regulates mesenchymal to epithelial transition involved in metanephros morphogenesis
